Organism: Mus musculus
Source: miEAA, GO Annotations mature

microRNAs (1):
mmu-miR-208a-3p

microRNA set: regulation of thyroid hormone mediated signaling pathway (GO:0002155)
